microRNA: hsa-miR-7110-5p
Species: Homo sapiens
Database: DIANA-TarBase v9

Targets supported by HITS-CLIP (27):
- ZBTB18 (zinc finger and BTB domain containing 18)
- TTLL11 (tubulin tyrosine ligase like 11)
- SERTM1 (serine rich and transmembrane domain containing 1)
- SPECC1 (sperm antigen with calponin homology and coiled-coil domains 1)
- ARID2 (AT-rich interaction domain 2)
- YLPM1 (YLP motif containing 1)
- NDRG3 (NDRG family member 3)
- SPHKAP (SPHK1 interactor, AKAP domain containing)
- MAPK3 (mitogen-activated protein kinase 3)
- ZNF462 (zinc finger protein 462)
- DUSP6 (dual specificity phosphatase 6)
- GJA1 (gap junction protein alpha 1)
- SLC26A11 (solute carrier family 26 member 11)
- TMEM63A (transmembrane protein 63A)
- STX7 (syntaxin 7)
- USP46 (ubiquitin specific peptidase 46)
- CHERP (calcium homeostasis endoplasmic reticulum protein)
- MYO18A (myosin XVIIIA)
- GLYR1 (glyoxylate reductase 1 homolog)
- RNFT2 (ring finger protein, transmembrane 2)
- PTPRD (protein tyrosine phosphatase receptor type D)
- KIF21B (kinesin family member 21B)
- NPC1 (NPC intracellular cholesterol transporter 1)
- LDB3 (LIM domain binding 3)
- TUT7 (terminal uridylyl transferase 7)
- ZNF536 (zinc finger protein 536)
- ACO2 (aconitase 2)
